Gene list: Integrin alphaX-beta2 complex
Species: Homo sapiens
Database: Enrichr library Jensen COMPARTMENTS
Set type: proteins located in a subcellular compartment
Resource: http://compartments.jensenlab.org/

Genes (14):
- ITGAM (integrin subunit alpha M)
- SELL (selectin L)
- CD5 (CD5 molecule)
- GPR176 (G protein-coupled receptor 176)
- CD58 (CD58 molecule)
- ITGAL (integrin subunit alpha L)
- SPP1 (secreted phosphoprotein 1)
- GPX2 (glutathione peroxidase 2)
- THY1 (Thy-1 cell surface antigen)
- AIF1 (allograft inflammatory factor 1)
- ITGAX (integrin subunit alpha X)
- PLG (plasminogen)
- IL1R1 (interleukin 1 receptor type 1)
- KRAS (KRas proto-oncogene, GTPase)
